Set: Other disorders of ear
Species: Homo sapiens
Database: Enrichr library PheWeb 2019
Set type: genes mapped to variants associated with a trait
Resource: http://pheweb.sph.umich.edu/

Genes (25):
ACO1, ADGRA3, ANXA11, AP4E1, BARHL2, CRYL1, CYLC2, DAB1, DGKB, FAM114A2, GAS7, HCN1, HOXB3, HOXB4, KCNV1, MMRN2, MYLK, NAT8, PTPRK, RBM19, SEC16B, SLC41A2, SNCG, SPPL2A, TSHZ2
